Organism: Schizosaccharomyces pombe
Source: Gene Ontology annotations
Aspect: molecular function
Evidence codes: IBA biological aspect of ancestor

Genes annotated directly (1):
- atd3: enables, IBA

GO term: gamma-guanidinobutyraldehyde dehydrogenase (NAD+) activity
Catalysis of the reaction: 4-guanidinobutanal + H2O + NAD+ = 4-guanidinobutanoate + 2 H+ + NADH.
Identifier: GO:0047107
Parent terms: is a aldehyde dehydrogenase (NAD+) activity
